extracellular matrix organization (GO:0030198)
Danio rerio, FishEnrichr library GO Biological Process GeneRIF Predicted zscore

Set type: genes predicted for the term from their co-expression with genes already linked to it

Genes (90):
abcc6a, sdc2, col1a1b, col11a2, mmp14a, slc1a2b, yap1, aqp3a, adgrg6, tp63, ackr3b, cfl1l, ptgs2a, pdgfra, quob, tfap2c, boc, rpl5a, il6st, cdon, epha4a, klf6a, gli2b, plod1a, fbln1,
kremen1, fgfr2, itgb1a, lum, hapln1a, wnt5b, mdka, col1a1a, sulf1, vap, frem2a, wnt5a, wls, gli2a, hmcn2, selenon, net1, inppl1a, hey1, col18a1a, jag1b, vwa2, frem3, fbn3, pard6gb,
lamb1a, mmp2, hes1, adgra2, egfl6, and2, mmp14b, col4a5, sp9, cav1, crabp2a, fras1, fzd2, pax9, bmp2a, notch3, itga8, col2a1b, grhl1, vgll4b, sox5, and1, cyp26b1, creb3l2, dlx3b,
col12a1b, frem1b, twist3, col12a1a, meis1b, prdm5, col4a6, fgfrl1b, gna12a, sox9a, sparc, s1pr1, frem1a, disp1, prdm1a
